# ferric iron binding (GO:0008199)

Organism: Rattus norvegicus
Source: miEAA, GO Annotations indirect mature

microRNAs (1):
rno-let-7d-5p
